Organism: Mus musculus (genes given as human orthologs)
Source: Harmonizome dataset MPO Gene-Phenotype Associations
Set type: phenotype
Association: gene-phenotype associations from phenotyping studies of knockout mice
Measurement: association by various assays depending on phenotype

Genes (7):
CALCB, CREB1, CRHR1, GRIA1, OPRM1, PRLHR, RGS4

Set: decreased behavioral withdrawal response
decrease in the intensity or duration of behaviors displayed after discontinuation of an addictive substance (Mammalian Phenotype Ontology, MP_0009776)
Link: http://www.informatics.jax.org/searches/Phat.cgi?id=MP:0009776
